Organism: Homo sapiens
Source: DisGeNET, all sources
Class: Disease or Syndrome

Score below 0.1, mostly text-mined (10):
DLK1, MEG3, UROD, MEG8, CDKN1C, GH1, SMS, WDR20, RSS, H19

Disease: Temple syndrome
UMLS: C4015558
